Organism: Bos taurus
Source: Gene Ontology annotations
Aspect: molecular function
Evidence codes: IBA biological aspect of ancestor; IDA direct assay; IEA electronic annotation; ISS sequence or structural similarity

Genes annotated directly (7):
- EXT1 (exostosin glycosyltransferase 1): enables, IBA
- UGT3A2 (UDP glycosyltransferase family 3 member A2): enables, IBA
- EXTL1 (exostosin like glycosyltransferase 1): enables, IBA
- LARGE1 (LARGE xylosyl- and glucuronyltransferase 1): enables, IBA; IEA
- EXT2 (exostosin glycosyltransferase 2): enables, IDA PMID:9756849; IEA
- LARGE2 (LARGE xylosyl- and glucuronyltransferase 2): enables, IBA; IEA
- B4GAT1 (beta-1,4-glucuronyltransferase 1): enables, IEA; ISS; IBA

Genes annotated directly: enables, IEA (7):
- B3GAT3 (beta-1,3-glucuronyltransferase 3)
- CSGALNACT1 (chondroitin sulfate N-acetylgalactosaminyltransferase 1)
- LOC540544 (UDP-glucuronosyltransferase 2B17)
- LOC615303 (UDP-glucuronosyltransferase 2B4)
- LOC781988 (uncharacterized LOC781988)
- UGT1A1
- UGT2A1

Genes annotated directly: enables, IEA; IBA (6):
- LOC100138004 (UDP-glucuronosyltransferase 2B31)
- LOC100138908 (UDP-glucuronosyltransferase 2B4)
- LOC100140261 (UDP-glucuronosyltransferase 2B17)
- LOC100296421 (UDP-glucuronosyltransferase 2B4)
- LOC530553 (UDP-glucuronosyltransferase 2C1)
- UGT2B10

Further genes annotated to more specific terms (6):
B3GAT1, B3GAT2, CHPF, CHPF2, CHSY1, CHSY3

GO term: glucuronosyltransferase activity
Catalysis of the reaction: glucuronate acceptor + UDP-alpha-D-glucuronate = acceptor beta-D-glucuronoside + H+ + UDP.
Identifier: GO:0015020
Parent terms: is a UDP-glycosyltransferase activity; is a hexosyltransferase activity
Child terms with annotated genes: galactosylgalactosylxylosylprotein 3-beta-glucuronosyltransferase activity (3); N-acetylglucosaminyl-proteoglycan 4-beta-glucuronosyltransferase activity (2); N-acetylgalactosaminyl-proteoglycan 3-beta-glucuronosyltransferase activity (4)
